# superoxide dismutase activity

Organism: Candidozyma auris
Source: Gene Ontology annotations
Aspect: molecular function
Evidence codes: IEA electronic annotation

Catalysis of the reaction: 2 superoxide + 2 H+ = O2 + H2O2.

Genes annotated directly: enables, IEA (4):
B9J08_001744, B9J08_004396, CJI97_000530, CJI97_004459

Identifier: GO:0004784
Synonyms: superoxide:superoxide oxidoreductase activity
Parent terms: is a antioxidant activity; is a oxidoreductase activity, acting on superoxide radicals as acceptor
